# formyltetrahydrofolate deformylase activity

Organism: Escherichia coli K-12
Source: Gene Ontology annotations
Aspect: molecular function
Evidence codes: IBA biological aspect of ancestor; IDA direct assay; IEA electronic annotation

Catalysis of the reaction: 10-formyltetrahydrofolate + H2O = (6S)-5,6,7,8-tetrahydrofolate + formate + H+.

Genes annotated directly (1):
- purU (formyltetrahydrofolate deformylase): enables, IDA PMID:7868604; IEA; IBA

Identifier: GO:0008864
Parent terms: is a hydrolase activity, acting on carbon-nitrogen (but not peptide) bonds, in linear amides
